GO term: mediator complex
Species: Caenorhabditis elegans
Database: Gene Ontology annotations
Description: A protein complex that interacts with the carboxy-terminal domain of the largest subunit of RNA polymerase II and plays an active role in transducing the signal from a transcription factor to the transcriptional machinery. The mediator complex is required for activation of transcription of most protein-coding genes, but can also act as a transcriptional corepressor. The Saccharomyces complex contains several identifiable subcomplexes: a head domain comprising Srb2, -4, and -5, Med6, -8, and -11, and Rox3 proteins; a middle domain comprising Med1, -4, and -7, Nut1 and -2, Cse2, Rgr1, Soh1, and Srb7 proteins; a tail consisting of Gal11p, Med2p, Pgd1p, and Sin4p; and a regulatory subcomplex comprising Ssn2, -3, and -8, and Srb8 proteins. Metazoan mediator complexes have similar modular structures and include homologs of yeast Srb and Med proteins.
Identifier: GO:0016592
Synonyms: L mediator complex; Srb-mediator complex
Parent terms: is a nuclear protein-containing complex
Aspect: cellular component
Evidence codes: IBA biological aspect of ancestor; IDA direct assay; IEA electronic annotation

Genes annotated directly (1):
- sur-2 (Mediator of RNA polymerase II transcription subunit 23): part of, IDA PMID:15790964; IBA

Genes annotated directly: part of, IBA (7):
sna-1, cic-1, sea-2, C05C9.3, pqn-73, pqn-21, attf-5

Genes annotated directly: part of, IEA; IBA (13):
mdt-31 let-49 mdt-21 mdt-22 rgr-1 mdt-17 mdt-18 let-19 dpy-22 mdt-6 mdt-8 mdt-11 mdt-19

Genes annotated directly: part of, IEA (6):
- mdt-10 (Mediator of RNA polymerase II transcription subunit 10)
- mdt-27 (MeDiaTor)
- R09F10.3 (Mediator of RNA polymerase II transcription subunit 27)
- mdt-20 (Mediator of RNA polymerase II transcription subunit 20)
- mdt-29 (Mediator of RNA polymerase II transcription subunit 29)
- mdt-4 (Mediator of RNA polymerase II transcription subunit 4)
